# ZMAT1 (zinc finger matrin-type 1)

Organism: Homo sapiens
Source: ChEA3 tissue library, heart
Content: genes co-expressed with the factor in samples of this tissue

Co-expressed genes (300):
GOLGA8N, TMEM150C, ABCA8, TMEM116, TRPV1, TAF8, THAP5, PKD1L2, PLEKHH2, TRIM66, THEM4, SS18L1, FAM111A, SGK3, TTC19, GIMAP2, SANBR, MPHOSPH8, FNTA, ZNF677, FGL2, ZNF83, COQ7, TATDN3, PLD6,
CEP63, KDM1B, HECA, TRIQK, DHODH, HYAL1, RPS6KA5, PSMD12, ZNF439, ZNF585A, CASP10, SLC38A11, USP54, P2RX3, HERPUD2, ADARB1, ALDH6A1, GALK2, MPPED1, MANSC1, PPP6C, PTGES3L, BTN3A1, CCDC125, NTRK3,
UBA5, SLC51A, FAM241A, POC1B, ZNF566, MYO7A, SCAPER, PER1, NAAA, BMP8B, ST7L, ZBTB40, GFM1, MROH8, AP003068.18, ATP10B, CDO1, INIP, DCAF16, NUDT19, PTGR3, ZNF440, C16orf89, ZNF253, TYW5,
FRMPD1, CXCL16, NIBAN3, CASP8, DYNC2LI1, SLC35E3, MRPS23, RP11-386I23.1, NFU1, RP11-526A4.1, TSPAN19, ZNF556, KIAA0232, CYTH4, C12orf76, MUC20P1, GALR1, CSAD, ACBD7, MS4A4E, EYS, SLC9A4, MPZL3, DUSP19, SDR42E1,
CFAP74, RIMKLBP2, ANKMY1, RPAP2, ACER3, NRDE2, LAX1, RP11-402K9.1, CIROZ, ZCWPW2, NOS2P3, SLC27A5, CATSPERG, HMGB1P8, CMKLR1, FCGR3B, PRKD3, SDCCAG8, SULT1C4, CLLU1, ADH4, AC008686.1, ANKRD36BP2, TENM1, ORC4,
SPATA21, RP3-499B10.3, NUDT12, RP11-820K3.3, SCML4, SWSAP1, FOXRED1, CNBD2, ETF1P2, THADA, TULP2, KB-1980E6.2, AC083899.1, SEC14L6, TEX101, MAP1LC3C, ANKRD36B, C4orf36, RPL21P135, RP11-270M14.1, PLEKHA2, TGFA, DISP1, AK7, CCL28,
SPATA31C1, ZNF419, FAM9B, AP1G1, KLK10, UBASH3A, GSDMA, ACTG1P9, PRDM7, RP13-130D24.1, MRI1, MZB1, PLEKHD1, RPS11P6, RRP8, ZBTB18, RP11-1016B18.1, REXO1L1P, ARHGAP42P4, USP9YP3, NFKBIB, RP11-331G2.6, ZNF33CP, TP53AIP1, GFRAL,
MAP3K15, TNRC18P3, PATE1, CKAP2P1, SLC25A38P1, PPP1R26P2, RP11-98P2.1, SHC1P2, RP11-160H12.3, GAPDHP20, UGT1A10, GCNT3, DDX6P2, RP11-334E6.2, PNPLA1, PKMP5, KRT76, RP11-294C11.8, OR11H6, RP11-28O3.1, SLC26A8, OR7D1P, SIGLEC21P, AC009518.2, AC007551.2,
RP11-72M10.8, KRTAP5-5, RP11-15H7.2, OPN1MW, OR14C36, TSSK1A, PDILT, KCNV2, CPB2, PCDHA9, DUX4L19, AGGF1P3, PSTPIP1, UPP2, RPSAP5, ZNF100, KRT8P11, EVPL, RPSAP69, ABCC2, GSG1, CHIAP2, RAET1E, OTOG, RNASE10,
GCM1, SLC6A11, FRMPD2B, HSP90AA2P, FAM90A24, SLIRP, KLF2P4, MAGIX, USP19, TTPA, REL, CACNA1B, IL1R2, DEF6, MDS2, CFAP46, TDRD12, OTOA, RSRP1, RAET1K, CD70, KRT18P59, RP11-52B19.10, MUC13, RP11-484L7.2,
AMDHD1, USP33, TMEM100, SUN1, TAOK2, SLC7A14, TREM1, IL7R, FUT3, RASGRP3, POLN, PIAS2, PSG6, SPC25, STAR, RBMXL1, TNFRSF9, GNG3, CLCN2, USPL1, SMCR8, RP11-80H18.3, KCNC2, ZNF844, WIPF1,
FAM161A, MTBP, RGS8, ARSK, KCNAB3, MMP8, LY75-CD302, IFT20, LRTOMT, CC2D1A, RP11-345J4.3, VRK2, DCDC1, FBXO24, CD101, TSPEAR, RAP1GAP, EMC4, TSNAX, HLA-DQB1, SPINK9, ELAPOR1, CD40, CAMK1G, KCNJ10
